Gene list: r2 basal plate
Species: Mus musculus (genes given as human orthologs)
Database: Harmonizome dataset Allen Brain Atlas Adult Mouse Brain Tissue Gene Expression Profiles
Set type: tissue
Association: gene-tissue associations by differential expression of gene across tissues
Measurement: gene expression by in situ hybridization

High expression (36):
- C1QB (complement C1q B chain)
- TFF3 (trefoil factor 3)
- PGM3 (phosphoglucomutase 3)
- RLN3 (relaxin 3)
- SPTLC3 (serine palmitoyltransferase long chain base subunit 3)
- KRT16 (keratin 16)
- MMACHC (metabolism of cobalamin associated C)
- NR1H4 (nuclear receptor subfamily 1 group H member 4)
- RNF152 (ring finger protein 152)
- CA13 (carbonic anhydrase 13)
- PDGFRL (platelet derived growth factor receptor like)
- FGD5 (FYVE, RhoGEF and PH domain containing 5)
- EMX2 (empty spiracles homeobox 2)
- SLC17A8 (solute carrier family 17 member 8)
- CCDC124 (coiled-coil domain containing 124)
- RAB30 (RAB30, member RAS oncogene family)
- TPH2 (tryptophan hydroxylase 2)
- KDM2B (lysine demethylase 2B)
- ARMCX6 (armadillo repeat containing X-linked 6)
- MNS1 (meiosis specific nuclear structural 1)
- PGGHG (protein-glucosylgalactosylhydroxylysine glucosidase)
- ST3GAL3 (ST3 beta-galactoside alpha-2,3-sialyltransferase 3)
- GLS (glutaminase)
- INSL6 (insulin like 6)
- LYZL4 (lysozyme like 4)
- USP39 (ubiquitin specific peptidase 39)
- PAFAH1B1 (platelet activating factor acetylhydrolase 1b regulatory subunit 1)
- SLC6A2 (solute carrier family 6 member 2)
- SLC22A3 (solute carrier family 22 member 3)
- DBH (dopamine beta-hydroxylase)
- RBM6 (RNA binding motif protein 6)
- MUS81 (MUS81 structure-specific endonuclease subunit)
- GPX4 (glutathione peroxidase 4)
- TONSL (tonsoku like, DNA repair protein)
- KIF26A (kinesin family member 26A)
- ITSN1 (intersectin 1)

Low expression (140):
- TAS2R10 (taste 2 receptor member 10)
- SLCO1B3 (solute carrier organic anion transporter family member 1B3)
- CCDC175 (coiled-coil domain containing 175)
- RCCD1 (RCC1 domain containing 1)
- MMP21 (matrix metallopeptidase 21)
- EGLN3 (egl-9 family hypoxia inducible factor 3)
- CRY1 (cryptochrome circadian regulator 1)
- SLC16A7 (solute carrier family 16 member 7)
- FCGBP (Fc gamma binding protein)
- PHETA2 (PH domain containing endocytic trafficking adaptor 2)
- NLRP3 (NLR family pyrin domain containing 3)
- HSCB (HscB mitochondrial iron-sulfur cluster cochaperone)
- OSMR (oncostatin M receptor)
- ANG (angiogenin)
- LHX2 (LIM homeobox 2)
- IL17F (interleukin 17F)
- PTPRT (protein tyrosine phosphatase receptor type T)
- GAL3ST2 (galactose-3-O-sulfotransferase 2)
- SEPTIN12 (septin 12)
- HPSE2 (heparanase 2 (inactive))
- ADRA2B (adrenoceptor alpha 2B)
- OR1I1 (olfactory receptor family 1 subfamily I member 1)
- OXT (oxytocin/neurophysin I prepropeptide)
- GNG10 (G protein subunit gamma 10)
- CCDC169-SOHLH2 (CCDC169-SOHLH2 readthrough)
- PCDHA7 (protocadherin alpha 7)
- GNRH1 (gonadotropin releasing hormone 1)
- OR8D4 (olfactory receptor family 8 subfamily D member 4)
- KNL1 (kinetochore scaffold 1)
- DIPK1C (divergent protein kinase domain 1C)
- GFER (growth factor, augmenter of liver regeneration)
- ZP2 (zona pellucida glycoprotein 2)
- DYTN (dystrotelin)
- RFX6 (regulatory factor X6)
- SPIN4 (spindlin family member 4)
- PCDH8 (protocadherin 8)
- SLC12A1 (solute carrier family 12 member 1)
- TRAF4 (TNF receptor associated factor 4)
- CUZD1 (CUB and zona pellucida like domains 1)
- IL18RAP (interleukin 18 receptor accessory protein)
- IZUMO1R (IZUMO1 receptor, JUNO)
- ADAM20 (ADAM metallopeptidase domain 20)
- PRELID2 (PRELI domain containing 2)
- RBM44 (RNA binding motif protein 44)
- SPACA1 (sperm acrosome associated 1)
- NRTN (neurturin)
- SLC13A2 (solute carrier family 13 member 2)
- PATE2 (prostate and testis expressed 2)
- INS (insulin)
- BHLHE23 (basic helix-loop-helix family member e23)
- CHP2 (calcineurin like EF-hand protein 2)
- GTF2A1 (general transcription factor IIA subunit 1)
- FSTL4 (follistatin like 4)
- UNC93A (unc-93 homolog A)
- FIRRM (FIGNL1 interacting regulator of recombination and mitosis)
- CYSLTR2 (cysteinyl leukotriene receptor 2)
- VIPR1 (vasoactive intestinal peptide receptor 1)
- GPR33 (G protein-coupled receptor 33)
- ZSCAN5B (zinc finger and SCAN domain containing 5B)
- SLC37A1 (solute carrier family 37 member 1)
- CLEC4A (C-type lectin domain family 4 member A)
- SELENOV (selenoprotein V)
- SLC17A4 (solute carrier family 17 member 4)
- DPEP2 (dipeptidase 2)
- VAX1 (ventral anterior homeobox 1)
- RNASE11 (ribonuclease A family member 11 (inactive))
- RGS9BP (regulator of G protein signaling 9 binding protein)
- PCDHB5 (protocadherin beta 5)
- CBLIF (cobalamin binding intrinsic factor)
- CCDC122 (coiled-coil domain containing 122)
- HIPK4 (homeodomain interacting protein kinase 4)
- SLC13A1 (solute carrier family 13 member 1)
- ALPK1 (alpha kinase 1)
- ALAS2 (5'-aminolevulinate synthase 2)
- TAF12 (TATA-box binding protein associated factor 12)
- RNF212 (ring finger protein 212)
- SRA1 (steroid receptor RNA activator 1)
- OR7C1 (olfactory receptor family 7 subfamily C member 1)
- GUF1 (GTP binding elongation factor GUF1)
- RAMP1 (receptor activity modifying protein 1)
- ACVR2B (activin A receptor type 2B)
- KISS1 (KiSS-1 metastasis suppressor)
- MLIP (muscular LMNA interacting protein)
- LY96 (lymphocyte antigen 96)
- UBE2W (ubiquitin conjugating enzyme E2 W)
- PCDHGB4 (protocadherin gamma subfamily B, 4)
- RAB5C (RAB5C, member RAS oncogene family)
- RRM2 (ribonucleotide reductase regulatory subunit M2)
- ESYT3 (extended synaptotagmin 3)
- VANGL1 (VANGL planar cell polarity protein 1)
- NR2F2 (nuclear receptor subfamily 2 group F member 2)
- CABYR (calcium binding tyrosine phosphorylation regulated)
- LRP5 (LDL receptor related protein 5)
- PCDHGB1 (protocadherin gamma subfamily B, 1)
- CDON (cell adhesion associated, oncogene regulated)
- SPEF2 (sperm flagellar and cilia associated 2)
- TDP1 (tyrosyl-DNA phosphodiesterase 1)
- SLC6A18 (solute carrier family 6 member 18)
- TSGA13 (testis specific 13)
- CRLS1 (cardiolipin synthase 1)
- DBX2 (developing brain homeobox 2)
- STKLD1 (serine/threonine kinase like domain containing 1)
- MYBPC3 (myosin binding protein C3)
- OXNAD1 (oxidoreductase NAD binding domain containing 1)
- ITGA8 (integrin subunit alpha 8)
- PGM5 (phosphoglucomutase 5)
- TDRD6 (tudor domain containing 6)
- SEC14L3 (SEC14 like lipid binding 3)
- MEI4 (meiotic double-stranded break formation protein 4)
- CBR4 (carbonyl reductase 4)
- RMDN3 (regulator of microtubule dynamics 3)
- FBXO47 (F-box protein 47)
- BOLL (boule RNA binding protein)
- FAM110D (family with sequence similarity 110 member D)
- GPATCH2 (G-patch domain containing 2)
- SF3B1 (splicing factor 3b subunit 1)
- ADORA2A (adenosine A2a receptor)
- ZNF729 (zinc finger protein 729)
- IL36A (interleukin 36 alpha)
- SLC30A7 (solute carrier family 30 member 7)
- PCDHGB2 (protocadherin gamma subfamily B, 2)
- TSPEAR (thrombospondin type laminin G domain and EAR repeats)
- ARHGEF26 (Rho guanine nucleotide exchange factor 26)
- CXorf65 (chromosome X open reading frame 65)
- AWAT1 (acyl-CoA wax alcohol acyltransferase 1)
- DDX20 (DEAD-box helicase 20)
- USP43 (ubiquitin specific peptidase 43)
- SERP2 (stress associated endoplasmic reticulum protein family member 2)
- ACAP3 (ArfGAP with coiled-coil, ankyrin repeat and PH domains 3)
- CLRN1 (clarin 1)
- TMEM220 (transmembrane protein 220)
- UGT2B7 (UDP glucuronosyltransferase family 2 member B7)
- NDST3 (N-deacetylase and N-sulfotransferase 3)
- MAD2L2 (mitotic arrest deficient 2 like 2)
- FANCD2 (FA complementation group D2)
- BSX (brain specific homeobox)
- E2F5 (E2F transcription factor 5)
- OPN1SW (opsin 1, short wave sensitive)
- SPIB (Spi-B transcription factor)
- TNIK (TRAF2 and NCK interacting kinase)
